Disease: congenital anomalies of the kidney and urinary tract 2
Species: Xenopus laevis
Database: Alliance of Genome Resources disease annotations
Description: A congenital anomalies of the kidney and urinary tract that has material basis in heterozygous mutation in the TBX18 gene on chromosome 6q14.
Identifier: DOID:0080207
Synonyms: CAKUT2; congenital anomalies of kidney and urinary tract 2; Hydronephrosis Due To Pujo; MCRD; Multicystic Renal Dysplasia, Bilateral; pelvi-ureteric junction obstruction
Parent terms: is a congenital anomalies of the kidney and urinary tract; is a ureteropelvic junction obstruction; is a hydronephrosis; is a ureteral obstruction; is a Multicystic Dysplastic Kidney
Evidence codes: IEA electronic annotation

Associated genes (7):
- bmp4.L (bone morphogenetic protein 4 L homeolog): implicated via orthology, IEA based on BMP4 (Hsa)
- bmp4.S (bone morphogenetic protein 4 S homeolog): implicated via orthology, IEA based on BMP4 (Hsa)
- mmp9.2.L (matrix metallopeptidase 9 gene 2 L homeolog): marker via orthology, IEA based on MMP9 (Hsa)
- mmp9.2.S (matrix metallopeptidase 9 gene 2 S homeolog): marker via orthology, IEA based on MMP9 (Hsa)
- mmp9.S (matrix metallopeptidase 9 gene 1 S homeolog): marker via orthology, IEA based on MMP9 (Hsa)
- tbx18.L (T-box 18 L homeolog): implicated via orthology, IEA based on TBX18 (Hsa)
- tbx18.S (T-box 18 S homeolog): implicated via orthology, IEA based on TBX18 (Hsa)
